GO term: Norrin signaling pathway
Species: Xenopus tropicalis
Database: Gene Ontology annotations
Description: The series of molecular signals initiated by binding of the cysteine knot protein Norrin to a Frizzled 4 (Fzd4) family receptor on the surface of the target cell and ending with a change in cell state.
Identifier: GO:0110135
Parent terms: is a cell surface receptor signaling pathway
Aspect: biological process
Evidence codes: IBA biological aspect of ancestor; IEA electronic annotation

Genes annotated directly (1):
- ndp (norrin cystine knot growth factor NDP): acts upstream of or within, IEA | involved in, IBA
